Set: Human adenovirus 35 fiber
Species: Homo sapiens
Database: Enrichr library Virus-Host PPI P-HIPSTer 2020
Set type: human proteins that interact, or are predicted to interact, with a virus or viral protein
Resource: http://phipster.org/

Genes (40):
- SVEP1 (sushi, von Willebrand factor type A, EGF and pentraxin domain containing 1)
- YWHAG (tyrosine 3-monooxygenase/tryptophan 5-monooxygenase activation protein gamma)
- YWHAZ (tyrosine 3-monooxygenase/tryptophan 5-monooxygenase activation protein zeta)
- BRCA1 (BRCA1 DNA repair associated)
- YWHAB (tyrosine 3-monooxygenase/tryptophan 5-monooxygenase activation protein beta)
- STAT1 (signal transducer and activator of transcription 1)
- CFH (complement factor H)
- EGFR (epidermal growth factor receptor)
- CDKN2A (cyclin dependent kinase inhibitor 2A)
- VCAM1 (vascular cell adhesion molecule 1)
- EP300 (EP300 lysine acetyltransferase)
- B2M (beta-2-microglobulin)
- CSMD3 (CUB and Sushi multiple domains 3)
- ARRB2 (arrestin beta 2)
- YWHAE (tyrosine 3-monooxygenase/tryptophan 5-monooxygenase activation protein epsilon)
- ILK (integrin linked kinase)
- ATM (ATM serine/threonine kinase)
- MASP2 (MBL associated serine protease 2)
- SELE (selectin E)
- CXADR (CXADR cell adhesion molecule)
- SEZ6L (seizure related 6 homolog like)
- SRC (SRC proto-oncogene, non-receptor tyrosine kinase)
- C2 (complement C2)
- SFN (stratifin)
- APP (amyloid beta precursor protein)
- YWHAQ (tyrosine 3-monooxygenase/tryptophan 5-monooxygenase activation protein theta)
- BAG3 (BAG cochaperone 3)
- STAT3 (signal transducer and activator of transcription 3)
- HLA-DMA (major histocompatibility complex, class II, DM alpha)
- GRB2 (growth factor receptor bound protein 2)
- CD8A (CD8 subunit alpha)
- NOTCH1 (notch receptor 1)
- APOH (apolipoprotein H)
- CSMD1 (CUB and Sushi multiple domains 1)
- YWHAH (tyrosine 3-monooxygenase/tryptophan 5-monooxygenase activation protein eta)
- C4BPA (complement component 4 binding protein alpha)
- CD55 (CD55 molecule (Cromer blood group))
- CD46 (CD46 molecule)
- SELP (selectin P)
- FN1 (fibronectin 1)
